# protein localization to early endosome

Organism: Homo sapiens
Source: miEAA, miRPathDB GO Biological process mature

microRNAs (2):
hsa-miR-200c-3p, hsa-miR-200b-3p
